PMC11046940__F3
Homo sapiens, Harmonizome dataset PFOCR Pathway Figure Associations 2024

Regulation of autophagy to affect radiosensitivity involves a complex network of signaling pathway (Pathway Figure Optical Character Recognition, )

Study: PMC11046940
Link: https://pfocr.wikipathways.org/figures/PMC11046940__F3.html
Set type: pathway
Association: protein-pathway associations extracted from figures in published literature
Measurement: association by literature curation

Genes (8):
- PTEN (phosphatase and tensin homolog)
- JAK2 (Janus kinase 2)
- MTOR (mechanistic target of rapamycin kinase)
- SRC (SRC proto-oncogene, non-receptor tyrosine kinase)
- ULK1 (unc-51 like autophagy activating kinase 1)
- STAT3 (signal transducer and activator of transcription 3)
- HMGB1 (high mobility group box 1)
- ATM (ATM serine/threonine kinase)
